increased granulosa cell proliferation
Mus musculus, Mouse Genome Informatics, Mammalian Phenotype annotations of single-gene genotypes

increase in the expansion rate of a granulosa cell population by cell division

Identifier: MP:0031019
Synonyms: elevated granulosa cell proliferation
Parent terms: is a increased cell proliferation; is a abnormal granulosa cell proliferation

Genes whose perturbation gives this phenotype (2):
- Atr (ataxia telangiectasia and Rad3 related): Atr<tm1Ofc>/Atr<tm1Ofc> PMID:31489491
- Gclm (glutamate-cysteine ligase, modifier subunit): Gclm<tm1Tjka>/Gclm<tm1Tjka> PMID:26083875
